Organism: Mus musculus (genes given as human orthologs)
Source: Harmonizome dataset MPO Gene-Phenotype Associations
Set type: phenotype
Association: gene-phenotype associations from phenotyping studies of knockout mice
Measurement: association by various assays depending on phenotype

Genes (49):
- A2M (alpha-2-macroglobulin)
- ABCB4 (ATP binding cassette subfamily B member 4)
- ANK1 (ankyrin 1)
- ARL3 (ARF like GTPase 3)
- B9D1 (B9 domain containing 1)
- BICC1 (BicC family RNA binding protein 1)
- CCKAR (cholecystokinin A receptor)
- CFTR (CF transmembrane conductance regulator)
- CHD2 (chromodomain helicase DNA binding protein 2)
- CHUK (component of inhibitor of nuclear factor kappa B kinase complex)
- CYS1 (cystin 1)
- DNAH11 (dynein axonemal heavy chain 11)
- FOXM1 (forkhead box M1)
- FREM1 (FRAS1 related extracellular matrix 1)
- GPBAR1 (G protein-coupled bile acid receptor 1)
- GUCY1B1 (guanylate cyclase 1 soluble subunit beta 1)
- HES1 (hes family bHLH transcription factor 1)
- HLX (H2.0 like homeobox)
- IFT88 (intraflagellar transport 88)
- INVS (inversin)
- JUN (Jun proto-oncogene, AP-1 transcription factor subunit)
- KLB (klotho beta)
- LDLR (low density lipoprotein receptor)
- MAP3K14 (mitogen-activated protein kinase kinase kinase 14)
- MKS1 (MKS transition zone complex subunit 1)
- MUC1 (mucin 1, cell surface associated)
- NCF1 (neutrophil cytosolic factor 1)
- NDFIP1 (Nedd4 family interacting protein 1)
- NOTCH2 (notch receptor 2)
- NPC1L1 (NPC1 like intracellular cholesterol transporter 1)
- NR1H4 (nuclear receptor subfamily 1 group H member 4)
- ONECUT1 (one cut homeobox 1)
- ONECUT2 (one cut homeobox 2)
- PCTP (phosphatidylcholine transfer protein)
- PDX1 (pancreatic and duodenal homeobox 1)
- PKD1 (polycystin 1, transient receptor potential channel interacting)
- PKD2 (polycystin 2, transient receptor potential cation channel)
- PKHD1 (PKHD1 ciliary IPT domain containing fibrocystin/polyductin)
- RELB (RELB proto-oncogene, NF-kB subunit)
- RPGRIP1L (RPGRIP1 like)
- RTN4RL1 (reticulon 4 receptor like 1)
- SIK3 (SIK family kinase 3)
- SOX17 (SRY-box transcription factor 17)
- SOX7 (SRY-box transcription factor 7)
- SPTA1 (spectrin alpha, erythrocytic 1)
- THBS1 (thrombospondin 1)
- TNIP1 (TNFAIP3 interacting protein 1)
- VTI1B (vesicle transport through interaction with t-SNAREs 1B)
- XYLT2 (xylosyltransferase 2)

Gene set: abnormal biliary tract morphology
A structural abnormality of the biliary tree. (Human Phenotype Ontology, HP_0012440)
Link: http://www.informatics.jax.org/searches/Phat.cgi?id=MP:0005083
